Organism: Macaca mulatta
Source: Gene Ontology annotations
Aspect: biological process
Evidence codes: IEA electronic annotation

Genes annotated directly: involved in, IEA (6):
- CCNE1 (cyclin E1)
- FERMT2 (FERM domain containing kindlin 2)
- LTBP3 (latent transforming growth factor beta binding protein 3)
- TGFB1 (transforming growth factor beta 1)
- TGFBR1 (transforming growth factor beta receptor 1)
- VEGFC (vascular endothelial growth factor C)

GO term: positive regulation of mesenchymal stem cell proliferation
Any process that activates or increases the frequency, rate or extent of mesenchymal stem cell proliferation.
Identifier: GO:1902462
Synonyms: positive regulation of MSC proliferation; up regulation of mesenchymal stem cell proliferation; up regulation of MSC proliferation; up-regulation of mesenchymal stem cell proliferation; up-regulation of MSC proliferation; upregulation of mesenchymal stem cell proliferation
Parent terms: is a regulation of mesenchymal stem cell proliferation; is a positive regulation of stem cell proliferation
Regulates: positively regulates mesenchymal stem cell proliferation
